Term: heart disease
Species: Homo sapiens
Database: DISEASES (Jensen lab), knowledge channel; confidence from 1 to 5
Description: A cardiovascular system disease that involves the heart.
Identifier: DOID:114
Synonyms: cardiac disease; cardiac diseases; heart diseases
Parent terms: is a thoracic disease; is a cardiovascular system disease
Child terms with annotated genes: hereditary systemic amyloidosis 1 (1); cardiomyopathy (130); endocardium disease (13); chronic atrial and intestinal dysrhythmia (1); heart conduction disease (39); congenital heart disease (114); heart valve disease (53); congestive heart failure (10); Cardiac Arrhythmias (51); Cardiomegaly (34); Ventricular Outflow Obstruction (52)

Genes annotated directly (2):
- NPPA (natriuretic peptide A): confidence 4, AmyCo; UniProtKB-KW | confidence 5, MedlinePlus
- TTR (transthyretin): confidence 4, AmyCo | confidence 5, MedlinePlus

Genes annotated directly: confidence 4, UniProtKB-KW (59):
AARS2, ACADVL, AGK, ALPK3, BRAF, CAP2, CDH2, CITED2, CORIN, CRYAB, DNAJC19, EMD, EYA4, FHOD3, FKRP, FKTN, FNIP1, GATA4, GATA6, GATAD1, GET3, GRM7, GTPBP3, KIF20A, KLHL24,
KRAS, LAMA4, MAP2K1, MAP2K2, MT-ATP6, MT-ATP8, MT-CYB, MTO1, MYLK2, MYO6, MYPN, NDUFB11, OPA1, PPCS, PPP1R13L, PSEN1, PSEN2, RAF1, RNF220, RRAGC, RRAGD, SCO2, SDHA, SGCD, SHMT2,
SLC25A4, SLC6A6, TBX5, TLL1, TMPO, TSFM, VEZF1, ZFHX3, ZFPM2

Genes annotated directly: confidence 5, MedlinePlus | confidence 4, UniProtKB-KW (78):
- TCAP (titin-cap)
- CALR3 (calreticulin 3)
- MYOZ2 (myozenin 2)
- DES (desmin)
- KCNQ1 (potassium voltage-gated channel subfamily Q member 1)
- NUP155 (nucleoporin 155)
- ACTC1 (actin alpha cardiac muscle 1)
- AKAP9 (A-kinase anchoring protein 9)
- BAG5 (BAG cochaperone 5)
- KCNE2 (potassium voltage-gated channel subfamily E regulatory subunit 2)
- DTNA (dystrobrevin alpha)
- KCND3 (potassium voltage-gated channel subfamily D member 3)
- HCN4 (hyperpolarization activated cyclic nucleotide gated potassium channel 4)
- SCN4B (sodium voltage-gated channel beta subunit 4)
- CSRP3 (cysteine and glycine rich protein 3)
- PKP2 (plakophilin 2)
- PRDM16 (PR/SET domain 16)
- CALM1 (calmodulin 1)
- TNNT2 (troponin T2, cardiac type)
- VCL (vinculin)
- TBX20 (T-box transcription factor 20)
- DSP (desmoplakin)
- KCNJ2 (potassium inwardly rectifying channel subfamily J member 2)
- GJA5 (gap junction protein alpha 5)
- TNNC1 (troponin C1, slow skeletal and cardiac type)
- KCNE1 (potassium voltage-gated channel subfamily E regulatory subunit 1)
- TGFB3 (transforming growth factor beta 3)
- DMD (dystrophin)
- TPM1 (tropomyosin 1)
- ACTN2 (actinin alpha 2)
- NKX2-5 (NK2 homeobox 5)
- CALM2 (calmodulin 2)
- CACNA1C (calcium voltage-gated channel subunit alpha1 C)
- SCN5A (sodium voltage-gated channel alpha subunit 5)
- KCNA5 (potassium voltage-gated channel subfamily A member 5)
- KCNH2 (potassium voltage-gated channel subfamily H member 2)
- SCN2B (sodium voltage-gated channel beta subunit 2)
- MYBPC3 (myosin binding protein C3)
- CACNB2 (calcium voltage-gated channel auxiliary subunit beta 2)
- MYH7 (myosin heavy chain 7)
- ANK2 (ankyrin 2)
- KCNE3 (potassium voltage-gated channel subfamily E regulatory subunit 3)
- CAV3 (caveolin 3)
- FLNC (filamin C)
- TMEM43 (transmembrane protein 43)
- MYL3 (myosin light chain 3)
- TNNI3 (troponin I3, cardiac type)
- RYR2 (ryanodine receptor 2)
- FLII (FLII actin remodeling protein)
- MYZAP (myocardial zonula adherens protein)
- SCN3B (sodium voltage-gated channel beta subunit 3)
- RPL3L (ribosomal protein L3 like)
- TAFAZZIN (tafazzin, phospholipid-lysophospholipid transacylase)
- CTNNA3 (catenin alpha 3)
- NEXN (nexilin F-actin binding protein)
- RBM20 (RNA binding motif protein 20)
- LMOD2 (leiomodin 2)
- TNNI3K (TNNI3 interacting kinase)
- PLN (phospholamban)
- MYL2 (myosin light chain 2)
- SNTA1 (syntrophin alpha 1)
- BAG3 (BAG cochaperone 3)
- CALM3 (calmodulin 3)
- LDB3 (LIM domain binding 3)
- TTN (titin)
- DSG2 (desmoglein 2)
- SCN1B (sodium voltage-gated channel beta subunit 1)
- LMNA (lamin A/C)
- MYL4 (myosin light chain 4)
- JPH2 (junctophilin 2)
- PRKAG2 (protein kinase AMP-activated non-catalytic subunit gamma 2)
- ABCC9 (ATP binding cassette subfamily C member 9)
- KCNJ5 (potassium inwardly rectifying channel subfamily J member 5)
- MIB1 (MIB E3 ubiquitin protein ligase 1)
- MYH6 (myosin heavy chain 6)
- DSC2 (desmocollin 2)
- GPD1L (glycerol-3-phosphate dehydrogenase 1 like)
- JUP (junction plakoglobin)

Genes annotated directly: confidence 5, MedlinePlus (24):
SLMAP, NRAP, BMPR2, EIF2AK4, PPA2, ELN, KCNK3, CAV1, CASQ2, ACVRL1, FLNA, TECRL, RANGRF, MYLK3, SMAD9, PLEKHM2, TRPM4, TFAP2B, CBLN2, BMPR1B, KCNJ8, CACNA2D1, ENG, KCNE5

Further genes annotated to more specific terms (91):
A2ML1 ABCA2 ABCB7 ABHD11 ACAD9 ACVR2B ADAMTSL2 BAZ1B BCL7B BCOR BUD23 CFAP45 CFAP52 CFAP53 CFC1 CIROP CIROZ CLDN3 CLDN4 CLIP2 COMT CRELD1 DAND5 DCAF17 DNAH11
DNAH5 DNAI1 DNAJC30 EHMT1 EIF4H FBN1 FGD1 FKBP6 FOXH1 FZD9 GALNT11 GDF1 GPC3 GPC4 GTF2I GTF2IRD1 GTF2IRD2 hsa-miR-590-5p JAG1 KAT6B LAMP2 LAT2 LEFTY2 LIMK1 LZTR1
METTL27 MKKS MLXIPL MMP21 MNS1 NAT10 NCF1 NODAL NOTCH2 NRAS NSUN5 OFD1 PIGA PKD1L1 PTPN11 RASA2 RECQL4 RFC2 RIT1 RRAS SESN1 SGO1 SHOX SHROOM3 SLC22A5
SMAD2 SMAD3 SOS1 SOS2 SRCAP STX1A TBL2 TBX1 TGFB2 TGFBR1 TGFBR2 TMEM270 TRIM50 TXNL4A VPS37D ZIC3
